Fetal Development-L1-Sympathoblasts
Homo sapiens, Enrichr library Azimuth 2023

Set type: marker genes of a cell type
Resource: https://azimuth.hubmapconsortium.org/

Genes (9):
- AGBL4 (AGBL carboxypeptidase 4)
- CACNA2D3 (calcium voltage-gated channel auxiliary subunit alpha2delta 3)
- CHGB (chromogranin B)
- DBH (dopamine beta-hydroxylase)
- DPP6 (dipeptidyl peptidase like 6)
- FGF14 (fibroblast growth factor 14)
- RGS5 (regulator of G protein signaling 5)
- SLC18A1 (solute carrier family 18 member A1)
- SLC24A2 (solute carrier family 24 member 2)
